Organism: Mus musculus
Source: Gene Ontology annotations
Aspect: molecular function
Evidence codes: IEA electronic annotation; ISO sequence orthology

Genes annotated directly (6):
- Kcnj8 (potassium inwardly-rectifying channel, subfamily J, member 8): enables, ISO; IEA
- Abcc8 (ATP-binding cassette, sub-family C member 8): enables, ISO
- Atp1a4 (ATPase, Na+/K+ transporting, alpha 4 polypeptide): enables, IEA; ISO
- Kcnj11 (potassium inwardly rectifying channel, subfamily J, member 11): enables, ISO; IEA
- Abcc9 (ATP-binding cassette, sub-family C member 9): enables, ISO
- Atp1a2 (ATPase, Na+/K+ transporting, alpha 2 polypeptide): enables, ISO; IEA

Genes annotated directly: enables, IEA (6):
Atp13a5, Atp7b, Atp13a2, Atp13a3, Atp13a4, Atp7a

Further genes annotated to more specific terms (46):
- Atp5f1e (ATP synthase F1 subunit epsilon)
- Atp2c1 (ATPase, Ca++-sequestering)
- Atp1b2 (ATPase, Na+/K+ transporting, beta 2 polypeptide)
- Atp6v1g1 (ATPase, H+ transporting, lysosomal V1 subunit G1)
- Atp6v0c (ATPase, H+ transporting, lysosomal V0 subunit C)
- Atp6v1g3 (ATPase, H+ transporting, lysosomal V1 subunit G3)
- Atp6v1a (ATPase, H+ transporting, lysosomal V1 subunit A)
- Atp6v0a1 (ATPase, H+ transporting, lysosomal V0 subunit A1)
- Atp6v1c1 (ATPase, H+ transporting, lysosomal V1 subunit C1)
- Anxa5 (annexin A5)
- Atp6v1d (ATPase, H+ transporting, lysosomal V1 subunit D)
- Atp2a3 (ATPase, Ca++ transporting, ubiquitous)
- Atp4b (ATPase, H+/K+ exchanging, beta polypeptide)
- Atp6v1b1 (ATPase, H+ transporting, lysosomal V1 subunit B1)
- Atp12a (ATPase, H+/K+ transporting, nongastric, alpha polypeptide)
- Tcirg1 (T cell, immune regulator 1, ATPase, H+ transporting, lysosomal V0 protein A3)
- Atp6v0e2 (ATPase, H+ transporting, lysosomal V0 subunit E2)
- Atp4a (ATPase, H+/K+ exchanging, gastric, alpha polypeptide)
- Atp1a1 (ATPase, Na+/K+ transporting, alpha 1 polypeptide)
- Atp6v1h (ATPase, H+ transporting, lysosomal V1 subunit H)
- Atp2b1 (ATPase, Ca++ transporting, plasma membrane 1)
- Atp2b4 (ATPase, Ca++ transporting, plasma membrane 4)
- Atp6v0a4 (ATPase, H+ transporting, lysosomal V0 subunit A4)
- Atp6v1b2 (ATPase, H+ transporting, lysosomal V1 subunit B2)
- Atp1b3 (ATPase, Na+/K+ transporting, beta 3 polypeptide)
- Atp2a2 (ATPase, Ca++ transporting, cardiac muscle, slow twitch 2)
- Atp6v0a2 (ATPase, H+ transporting, lysosomal V0 subunit A2)
- Cpox (coproporphyrinogen oxidase)
- Atp6v1e2 (ATPase, H+ transporting, lysosomal V1 subunit E2)
- Atp2c2 (ATPase, Ca++ transporting, type 2C, member 2)
- Atp1a3 (ATPase, Na+/K+ transporting, alpha 3 polypeptide)
- Atp2b2 (ATPase, Ca++ transporting, plasma membrane 2)
- Atp5f1b (ATP synthase F1 subunit beta)
- Atp6v0d1 (ATPase, H+ transporting, lysosomal V0 subunit D1)
- Atp6v1g2 (ATPase, H+ transporting, lysosomal V1 subunit G2)
- Atp6v0b (ATPase, H+ transporting, lysosomal V0 subunit B)
- Atp5mg (ATP synthase membrane subunit g)
- Atp6v1f (ATPase, H+ transporting, lysosomal V1 subunit F)
- Atp2a1 (ATPase, Ca++ transporting, cardiac muscle, fast twitch 1)
- Atp6v0d2 (ATPase, H+ transporting, lysosomal V0 subunit D2)
- Atp1b1 (ATPase, Na+/K+ transporting, beta 1 polypeptide)
- Atp6v1e1 (ATPase, H+ transporting, lysosomal V1 subunit E1)
- Atp6v1c2 (ATPase, H+ transporting, lysosomal V1 subunit C2)
- Atp6v0e (ATPase, H+ transporting, lysosomal V0 subunit E)
- Atp2b3 (ATPase, Ca++ transporting, plasma membrane 3)
- Tmem94 (transmembrane protein 94)

GO term: ATPase-coupled monoatomic cation transmembrane transporter activity
Enables the transfer of a solute or solutes from one side of a membrane to the other according to the reaction: ATP + H2O + cation(out) = ADP + phosphate + cation(in).
Identifier: GO:0019829
Synonyms: ATP-dependent cation transmembrane transporter activity; cation-transporting ATPase activity
Parent terms: is a monoatomic cation transmembrane transporter activity; is a active monoatomic ion transmembrane transporter activity; is a ATPase-coupled transmembrane transporter activity
Child terms with annotated genes: P-type calcium transporter activity (11); P-type proton-exporting transporter activity (8); P-type sodium transporter activity (9); P-type potassium transmembrane transporter activity (11); P-type magnesium transporter activity (1); P-type divalent copper transporter activity (1); proton-transporting ATPase activity, rotational mechanism (24); P-type monovalent copper transporter activity (2); P-type manganese transporter activity (2)
